Relations of Homo sapiens ARHGAP36 in MSigDB transcription factor motif sets, through Pathway Commons

ARHGAP36 has its expression controlled by FOXN1; GFI1; GTF3A; LEF1; MAZ; MEF2A; MYOD1; PAX4; RXRB; SP1; STAT5A; STAT5B; TCF3; TFAP2A; TFAP2C; TFDP1; VSX1.